Organism: Mus musculus
Source: Alliance of Genome Resources curated wild-type expression (part 3 of 9)
Aspect: anatomical structure
Further genes annotated only to more specific terms: 3176

Genes expressed here, continued:
- Cyp26a1: (TS17, RNA in situ) PMID:19235731
- Cyp26b1: (TS20, RNA in situ) PMID:32001436; (TS18, RNA in situ) PMID:11520679; 2 more
- Cyp26c1: (TS17, RNA in situ) PMID:19235731
- Cyp27a1: (TS23, RNA in situ) PMID:16602821; (TS19, RNA in situ) PMID:16602821
- Cyp2j6: (TS22, RNA in situ) PMID:14681479
- Cyp2j9: (TS22, RNA in situ) PMID:14681479
- Cyp39a1: (TS22, RNA in situ) PMID:14681479
- Cyp3a11: (TS22, RNA in situ) PMID:14681479
- Cyp4f13: (TS22, RNA in situ) PMID:14681479
- Cyp4f14: (TS22, RNA in situ) PMID:14681479
- Cyp4v3: (TS19, RNA in situ) PMID:16602821; (TS23, RNA in situ) PMID:16602821
- Cyp51: (TS22, RNA in situ) PMID:14681479
- Cyp7b1: (TS22, RNA in situ) PMID:14681479
- Cysltr1: (TS23, RNA in situ) PMID:16602821; (TS19, RNA in situ) PMID:16602821
- D16Ertd472e: (TS22, RNA in situ) PMID:14681479
- D630045J12Rik: (TS19, RNA in situ) PMID:16602821; (TS23, RNA in situ) PMID:16602821
- Daam1: (TS17, RNA in situ) PMID:15533824; (TS22, RNA in situ) PMID:15533824; 1 more
- Daam2: (TS22, RNA in situ) PMID:15533824; (TS17, RNA in situ) PMID:15533824; 1 more
- Dab1: (TS22, RNA in situ) PMID:14681479; (TS19, RNA in situ) PMID:16602821; 2 more
- Dab2: (TS19, RNA in situ) PMID:16602821; (TS23, RNA in situ) PMID:16602821; 1 more
- Dach1: (TS18, RNA in situ) PMID:9915577; (TS22, RNA in situ) PMID:10502109; 1 more
- Dach2: (TS19, RNA in situ) PMID:11287190; (TS20, RNA in situ) PMID:11287190; 1 more
- Dact1: (TS22, RNA in situ) PMID:16881060
- Dag1 (dystroglycan 1): (TS19, immunohistochemistry) PMID:17676646
- Dalrd3: (TS23, RNA in situ) PMID:21267068
- Dap3: (TS23, RNA in situ) PMID:16602821; (TS19, RNA in situ) PMID:16602821
- Dapk1: (TS19, RNA in situ) PMID:16602821; (TS23, RNA in situ) PMID:16602821
- Dars1: (TS22, RNA in situ) PMID:14681479
- Dazap1: (TS21, RNA in situ) PMID:16033648; (TS27, RNA in situ) PMID:16033648; 1 more
- Dazl (deleted in azoospermia-like): (TS21, RNA in situ) PMID:16033648; (TS27, RNA in situ) PMID:16033648
- Dbh: (TS25, RNA in situ) PMID:16628617; (TS22, RNA in situ) PMID:14681479; 4 more
- Dbn1 (drebrin 1): (TS20, knock-in reporter) PMID:24194600
- Dbnl: (TS23, RNA in situ) PMID:16602821; (TS19, RNA in situ) PMID:16602821
- Dbt: (TS22, RNA in situ) PMID:14681479
- Dbx1: (TS21, RNA in situ) PMID:15618518; (TS19, RNA in situ) PMID:8798145; 2 more
- Dbx2: (TS19, RNA in situ) PMID:8798145; (TS20, RNA in situ) PMID:8798145; 1 more
- Dcc: (TS19, RNA in situ) PMID:16602821; (TS19, RNA in situ) PMID:8570174; 8 more
- Dclk1: (TS21, RNA in situ) PMID:10533048; (TS19, RNA in situ) PMID:16602821; 3 more
- Dclk2: (TS22, RNA in situ) PMID:14681479
- Dclre1b: (TS21, RNA in situ) PMID:16033648
- Dcn: (TS22, RNA in situ) PMID:14681479; (TS19, RNA in situ) PMID:16602821
- Dcx: (TS21, RNA in situ) PMID:10533048; (TS19, RNA in situ) PMID:10399932; 4 more
- Ddah1 (dimethylarginine dimethylaminohydrolase 1): (TS22, RNA in situ) PMID:14681479
- Ddah2: (TS22, RNA in situ) PMID:14681479
- Ddc: (TS22, RNA in situ) PMID:14681479
- Ddi1: (TS17, RNA in situ) PMID:29788202; (TS22, RNA in situ) PMID:29788202
- Ddit3: (TS21, RNA in situ) PMID:15618518
- Ddo: (TS22, RNA in situ) PMID:14681479
- Ddost: (TS22, RNA in situ) PMID:14681479
- Ddr1: (TS19, RNA in situ) PMID:16602821; (TS23, RNA in situ) PMID:16602821
- Ddr2: (TS23, RNA in situ) PMID:16602821; (TS19, RNA in situ) PMID:16602821
- Ddx17: (TS23, RNA in situ) PMID:16602821; (TS19, RNA in situ) PMID:16602821
- Ddx19a: (TS27, RNA in situ) PMID:16033648; (TS21, RNA in situ) PMID:16033648
- Ddx39a: (TS21, RNA in situ) PMID:16033648
- Ddx3x: (TS22, RNA in situ) PMID:14681479
- Ddx5: (TS22, RNA in situ) PMID:14681479
- Dedd: (TS19, RNA in situ) PMID:16602821; (TS23, RNA in situ) PMID:16602821
- Defb11: (TS19, RNA in situ) PMID:16602821; (TS23, RNA in situ) PMID:16602821
- Degs1: (TS22, RNA in situ) PMID:14681479
- Dennd2b: (TS19, RNA in situ) PMID:19843505
- Dennd6b: (TS23, RNA in situ) PMID:21267068
- Dgat2: (TS22, RNA in situ) PMID:14681479
- Dgcr2 (DiGeorge syndrome critical region gene 2): (TS19, RNA in situ) PMID:16602821; (TS23, RNA in situ) PMID:16602821
- Dgcr6: (TS19, RNA in situ) PMID:16602821; (TS23, RNA in situ) PMID:16602821
- Dgcr8: (TS23, RNA in situ) PMID:16602821; (TS19, RNA in situ) PMID:16602821
- Dgkb: (TS19, RNA in situ) PMID:16602821; (TS23, RNA in situ) PMID:16602821
- Dgkg: (TS23, RNA in situ) PMID:16602821; (TS19, RNA in situ) PMID:16602821; 1 more
- Dgkq: (TS20, immunohistochemistry) PMID:24079595; (TS19, RNA in situ) PMID:16602821; 2 more
- Dguok: (TS23, RNA in situ) PMID:16602821; (TS19, RNA in situ) PMID:16602821
- Dhcr24: (TS22, RNA in situ) PMID:14681479; (TS23, RNA in situ) PMID:16602821; 1 more
- Dhfr: (TS22, RNA in situ) PMID:14681479; (TS21, RNase protection) PMID:1989904
- Dhh: (TS19, RNA in situ) PMID:16602821; (TS23, RNA in situ) PMID:16602821
- Dhrs3: (TS23, RNA in situ) PMID:16602821; (TS19, RNA in situ) PMID:16602821; 1 more
- Dhx30 (DExH-box helicase 30): (TS21, RNA in situ) PMID:16033648; (TS27, RNA in situ) PMID:16033648
- Dhx57: (TS23, RNA in situ) PMID:16602821; (TS19, RNA in situ) PMID:16602821
- Dhx58: (TS23, RNA in situ) PMID:16602821; (TS19, RNA in situ) PMID:16602821
- Dhx9: (TS27, RNA in situ) PMID:16033648; (TS21, RNA in situ) PMID:16033648
- Dicer1: (TS22, RNA in situ) PMID:14681479
- Dido1: (TS21, RNA in situ) PMID:15618518
- Dip2a (disco interacting protein 2 homolog A): (TS17, RNA in situ) PMID:12137943
- Dip2b (disco interacting protein 2 homolog B): (TS19, RNA in situ) PMID:16602821; (TS23, RNA in situ) PMID:16602821
- Diras1: (TS23, RNA in situ) PMID:21267068; (TS23, RNA in situ) PMID:16602821; 1 more
- Dixdc1: (TS19, RNA in situ) PMID:18629627
- Dkk1: (TS22, RNA in situ) PMID:14681479
- Dkk2: (TS22, RNA in situ) PMID:14681479
- Dkk3: (TS22, RNA in situ) PMID:14681479
- Dkk4: (TS22, RNA in situ) PMID:14681479
- Dld: (TS22, RNA in situ) PMID:14681479
- Dlg1: (TS19, RNA in situ) PMID:16602821; (TS23, RNA in situ) PMID:16602821
- Dlg2: (TS19, RNA in situ) PMID:16602821; (TS23, RNA in situ) PMID:16602821
- Dlg3: (TS19, RNA in situ) PMID:16602821; (TS23, RNA in situ) PMID:16602821
- Dlg4: (TS19, RNA in situ) PMID:16602821; (TS23, RNA in situ) PMID:16602821
- Dlk1: (TS22, RNA in situ) PMID:14681479; (TS22, RNA in situ) PMID:19515692
- Dll1: (TS19, RNA in situ) PMID:16602821; (TS17, RNA in situ) PMID:11118901; 3 more
- Dll3: (TS20, RNA in situ) PMID:9272948; (TS17, RNA in situ) PMID:11118901
- Dll4: (TS17, knock-in reporter) PMID:15923152
- Dlst: (TS22, RNA in situ) PMID:14681479
- Dlx1: (TS22, RNA in situ) PMID:14681479; (TS19, RNA in situ) PMID:16602821
- Dlx2: (TS22, RNA in situ) PMID:14681479
- Dlx3: (TS19, RNA in situ) PMID:16602821; (TS23, RNA in situ) PMID:16602821; 1 more
- Dlx5: (TS19, RNA in situ) PMID:16602821; (TS22, RNA in situ) PMID:14681479; 3 more
- Dlx6: (TS23, RNA in situ) PMID:16602821; (TS19, RNA in situ) PMID:16602821; 1 more
- Dmbt1: (TS19, RNA in situ) PMID:16602821; (TS23, RNA in situ) PMID:16602821
- Dmbx1: (TS23, RNA in situ) PMID:16602821; (TS22, RNA in situ) PMID:14681479; 9 more
- Dmrt3: (TS22, RNA in situ) PMID:14681479; (TS28, RNA in situ) PMID:41630050
- Dmrta2: (TS22, RNA in situ) PMID:14681479
- Dmrtb1: (TS20, RNA in situ) PMID:41630050; (TS26, RNA in situ) PMID:41630050
- Dmtf1: (TS19, RNA in situ) PMID:16602821; (TS23, RNA in situ) PMID:16602821
- Dmtn: (TS19, RNA in situ) PMID:16602821; (TS23, RNA in situ) PMID:16602821
- Dnajb1: (TS23, RNA in situ) PMID:16602821; (TS19, RNA in situ) PMID:16602821
- Dnajb5: (TS23, RNA in situ) PMID:21267068
- Dnajb9: (TS22, RNA in situ) PMID:14681479
- Dnajc16 (DnaJ heat shock protein family (Hsp40) member C16): (TS22, RNA in situ) PMID:14681479
- Dnal4: (TS19, RNA in situ) PMID:16602821; (TS23, RNA in situ) PMID:16602821
- Dnd1: (TS21, RNA in situ) PMID:16033648
- Dner: (TS23, RNA in situ) PMID:21267068
- Dnm2: (TS23, RNA in situ) PMID:16602821; (TS19, RNA in situ) PMID:16602821
- Dnmt1: (TS19, RNA in situ) PMID:20059953; (TS19, RNA in situ) PMID:16602821; 2 more
- Dnmt3a: (TS19, RNA in situ) PMID:16602821; (TS23, RNA in situ) PMID:16602821
- Dnmt3l: (TS22, RNA in situ) PMID:14681479
- Doc2g: (TS23, RNA in situ) PMID:16602821; (TS19, RNA in situ) PMID:16602821
- Dock10 (dedicator of cytokinesis 10): (TS19, RNA in situ) PMID:16602821; (TS23, RNA in situ) PMID:16602821
- Dock2: (TS19, RNA in situ) PMID:16602821; (TS23, RNA in situ) PMID:16602821
- Dock3: (TS19, RNA in situ) PMID:16602821; (TS23, RNA in situ) PMID:16602821
- Dock7: (TS19, RNA in situ) PMID:16602821; (TS23, RNA in situ) PMID:16602821
- Dok1: (TS19, RNA in situ) PMID:16602821; (TS23, RNA in situ) PMID:16602821
- Dok4: (TS23, RNA in situ) PMID:16602821; (TS19, RNA in situ) PMID:16602821
- Dok5: (TS23, RNA in situ) PMID:16602821; (TS19, RNA in situ) PMID:16602821
- Dok6: (TS23, RNA in situ) PMID:21267068
- Donson: (TS22, RNA in situ) PMID:12466854
- Dop1b: (TS22, RNA in situ) PMID:12466854
- Dpf1: (TS19, RNA in situ) PMID:16602821; (TS21, RNA in situ) PMID:15618518; 2 more
- Dpf2: (TS23, RNA in situ) PMID:16602821; (TS19, RNA in situ) PMID:16602821; 2 more
- Dpf3: (TS18, northern) PMID:11845289; (TS20, northern) PMID:11845289; 8 more
- Dppa1: (TS19, RNA in situ) PMID:16602821; (TS23, RNA in situ) PMID:16602821
- Dppa3: (TS23, RNA in situ) PMID:16602821; (TS19, RNA in situ) PMID:16602821
- Dpysl2: (TS23, RNA in situ) PMID:16602821; (TS19, RNA in situ) PMID:16602821; 1 more
- Dpysl3: (TS23, RNA in situ) PMID:21267068; (TS22, RNA in situ) PMID:14681479
- Dpysl4: (TS22, RNA in situ) PMID:14681479
- Draxin: (TS21, RNA in situ) PMID:24832731; (TS17, knock-in reporter) PMID:27649978
- Drd1 (dopamine receptor D1): (TS23, RNA in situ) PMID:16602821; (TS22, RNA in situ) PMID:14681479
- Drd2: (TS19, RNA in situ) PMID:16602821; (TS19, RNA in situ) PMID:8601467; 2 more
- Drd3: (TS19, RNA in situ) PMID:16602821; (TS19, RNA in situ) PMID:8601467; 1 more
- Drd4: (TS19, RNA in situ) PMID:16602821; (TS23, RNA in situ) PMID:16602821
- Drd5: (TS19, RNA in situ) PMID:16602821; (TS23, RNA in situ) PMID:16602821
- Drg1: (TS22, RNA in situ) PMID:14681479
- Drgx: (TS21, RNA in situ) PMID:23047619; (TS21, RNA in situ) PMID:15618518; 4 more
- Drosha: (TS19, RNA in situ) PMID:16602821; (TS23, RNA in situ) PMID:16602821
- Dscam (DS cell adhesion molecule): (TS19, RNA in situ) PMID:9426258
- Dtd1: (TS22, RNA in situ) PMID:14681479
- Dtna: (TS19, RNA in situ) PMID:16602821; (TS23, RNA in situ) PMID:16602821
- Dtnbp1: (TS19, RNA in situ) PMID:16602821; (TS23, RNA in situ) PMID:16602821
- Dtx1: (TS22, RNA in situ) PMID:14681479
- Dtx3l: (TS17, RNA in situ) PMID:18069692
- Dtx4: (TS19, RNA in situ) PMID:16602821; (TS23, RNA in situ) PMID:16602821
- Dus2: (TS27, RNA in situ) PMID:16033648; (TS21, RNA in situ) PMID:16033648
- Dusp1: (TS19, RNA in situ) PMID:16602821; (TS23, RNA in situ) PMID:16602821; 1 more
- Dusp10: (TS22, RNA in situ) PMID:14681479
- Dusp11 (dual specificity phosphatase 11 (RNA/RNP complex 1-interacting)): (TS23, RNA in situ) PMID:16602821; (TS19, RNA in situ) PMID:16602821
- Dusp12: (TS19, RNA in situ) PMID:16602821; (TS23, RNA in situ) PMID:16602821
- Dusp14: (TS22, RNA in situ) PMID:14681479; (TS23, RNA in situ) PMID:16602821; 1 more
- Dusp16: (TS19, RNA in situ) PMID:16602821; (TS23, RNA in situ) PMID:16602821; 1 more
- Dusp18: (TS23, RNA in situ) PMID:16602821; (TS19, RNA in situ) PMID:16602821
- Dusp2: (TS23, RNA in situ) PMID:16602821; (TS19, RNA in situ) PMID:16602821
- Dusp22: (TS22, RNA in situ) PMID:14681479
- Dusp3: (TS23, RNA in situ) PMID:16602821; (TS19, RNA in situ) PMID:16602821
- Dusp6: (TS19, RNA in situ) PMID:11960712; (TS19, RNA in situ) PMID:16602821; 1 more
- Dusp7: (TS22, RNA in situ) PMID:14681479
- Dusp8: (TS19, RNA in situ) PMID:16602821; (TS23, RNA in situ) PMID:16602821
- Dusp9: (TS22, RNA in situ) PMID:14681479
- Dut: (TS19, RNA in situ) PMID:16602821; (TS23, RNA in situ) PMID:16602821
- Dvl1: (TS23, RNA in situ) PMID:16602821; (TS23, RNA in situ) PMID:21267068; 2 more
- Dvl2: (TS23, RNA in situ) PMID:16602821; (TS19, RNA in situ) PMID:16602821
- Dync1h1: (TS23, RNA in situ) PMID:21267068
- Dync1i2: (TS19, RNA in situ) PMID:10049579
- Dynll1: (TS19, RNA in situ) PMID:16602821; (TS23, RNA in situ) PMID:16602821
- Dynll2: (TS23, RNA in situ) PMID:21267068
- Dynlrb1: (TS19, RNA in situ) PMID:16602821; (TS23, RNA in situ) PMID:16602821
- Dyrk1a: (TS19, RNA in situ) PMID:16602821; (TS23, RNA in situ) PMID:16602821; 1 more
- E2f1: (TS19, RNA in situ) PMID:15618518; (TS21, RNA in situ) PMID:15618518; 1 more
- E2f2: (TS17, RNA in situ) PMID:9376316
- E2f3: (TS22, RNA in situ) PMID:14681479
- E2f4: (TS22, RNA in situ) PMID:14681479; (TS19, RNA in situ) PMID:16602821; 1 more
- E2f5: (TS17, RNA in situ) PMID:9376316
- E2f6: (TS22, RNA in situ) PMID:14681479
- E2f8: (TS23, RNA in situ) PMID:16602821; (TS19, RNA in situ) PMID:16602821
- E4f1: (TS22, RNA in situ) PMID:14681479
- Ebag9: (TS23, RNA in situ) PMID:16602821; (TS19, RNA in situ) PMID:16602821
- Ebf1: (TS17, RNA in situ) PMID:9389446; (TS17, RNA in situ) PMID:20059953; 5 more
- Ebf2 (early B cell factor 2): (TS17, RNA in situ) PMID:20059953; (TS17, RNA in situ) PMID:9211912; 6 more
- Ebf3: (TS21, RNA in situ) PMID:15618518; (TS17, RNA in situ) PMID:15618518; 1 more
- Ecel1: (TS19, RNA in situ) PMID:16602821; (TS23, RNA in situ) PMID:16602821
- Ech1 (enoyl coenzyme A hydratase 1, peroxisomal): (TS22, RNA in situ) PMID:14681479
- Echdc2: (TS22, RNA in situ) PMID:14681479
- Echs1 (enoyl Coenzyme A hydratase, short chain, 1, mitochondrial): (TS22, RNA in situ) PMID:14681479
- Eci2: (TS22, RNA in situ) PMID:14681479
- Eda: (TS20, RNA in situ) PMID:12972005
- Edf1 (endothelial differentiation-related factor 1): (TS19, RNA in situ) PMID:16602821; (TS23, RNA in situ) PMID:16602821
- Ednrb: (TS23, RNA in situ) PMID:16602821; (TS19, RNA in situ) PMID:16602821
- Eed: (TS19, RNA in situ) PMID:16602821; (TS23, RNA in situ) PMID:16602821
- Eef1a1: (TS19, RNA in situ) PMID:16602821; (TS23, RNA in situ) PMID:16602821
- Eef1a2: (TS19, RNA in situ) PMID:16602821; (TS23, RNA in situ) PMID:16602821
- Eef1b2: (TS23, RNA in situ) PMID:16602821; (TS19, RNA in situ) PMID:16602821
- Eef1e1: (TS19, RNA in situ) PMID:16602821; (TS23, RNA in situ) PMID:16602821
- Efna1: (TS22, RNA in situ) PMID:14681479; (TS23, RNA in situ) PMID:16602821; 1 more
- Efna2: (TS27, immunohistochemistry) PMID:26666565; (TS23, RNA in situ) PMID:16602821; 5 more
- Efna3: (TS19, RNA in situ) PMID:16602821; (TS22, RNA in situ) PMID:14681479; 1 more
- Efna4: (TS23, RNA in situ) PMID:16602821; (TS19, RNA in situ) PMID:16602821
- Efna5: (TS23, RNA in situ) PMID:16602821; (TS19, RNA in situ) PMID:16602821; 2 more
- Efnb1: (TS23, RNA in situ) PMID:16602821; (TS21, RNA in situ) PMID:11807023; 4 more
- Efnb2: (TS20, immunohistochemistry) PMID:10839360; (TS23, RNA in situ) PMID:16602821; 2 more
- Efnb3: (TS24, RNA in situ) PMID:9484836; (TS19, RNA in situ) PMID:16602821; 5 more
- Eftud2: (TS17, RNA in situ) PMID:31276534
- Egfr: (TS23, RNA in situ) PMID:16602821; (TS19, RNA in situ) PMID:16602821
- Egr1 (early growth response 1): (TS19, RNA in situ) PMID:16602821; (TS23, RNA in situ) PMID:16602821
- Egr2: (TS22, RNA in situ) PMID:2915691; (TS22, immunohistochemistry) PMID:12900932; 1 more
- Egr4: (TS21, RNA in situ) PMID:15618518; (TS27, RNA in situ) PMID:15618518
- Ehf: (TS23, RNA in situ) PMID:16602821; (TS19, RNA in situ) PMID:16602821
- Ehhadh: (TS22, RNA in situ) PMID:14681479; (TS19, RNA in situ) PMID:16602821; 1 more
- Ehmt1: (TS22, RNA in situ) PMID:14681479
- Ehmt2: (TS22, RNA in situ) PMID:14681479
- Eif2ak2: (TS27, RNA in situ) PMID:16033648
- Eif2b1: (TS19, RNA in situ) PMID:16602821; (TS23, RNA in situ) PMID:16602821
- Eif2b3: (TS23, RNA in situ) PMID:16602821; (TS19, RNA in situ) PMID:16602821
- Eif2b4: (TS19, RNA in situ) PMID:16602821; (TS23, RNA in situ) PMID:16602821
- Eif2b5: (TS23, RNA in situ) PMID:16602821; (TS19, RNA in situ) PMID:16602821
- Eif3a (eukaryotic translation initiation factor 3, subunit A): (TS19, RNA in situ) PMID:16602821; (TS23, RNA in situ) PMID:16602821
- Eif3b: (TS27, RNA in situ) PMID:16033648; (TS21, RNA in situ) PMID:16033648
- Eif3c: (TS23, RNA in situ) PMID:16602821; (TS19, RNA in situ) PMID:16602821
- Eif3h: (TS23, RNA in situ) PMID:16602821; (TS19, RNA in situ) PMID:16602821
- Eif4a1: (TS27, RNA in situ) PMID:16033648; (TS21, RNA in situ) PMID:16033648
- Eif4e3: (TS19, RNA in situ) PMID:16602821; (TS23, RNA in situ) PMID:16602821
- Eif4ebp1: (TS19, RNA in situ) PMID:16602821; (TS23, RNA in situ) PMID:16602821
- Eif4g3: (TS23, RNA in situ) PMID:21267068
- Eif5: (TS21, RNA in situ) PMID:15618518
- Elavl1: (TS21, RNA in situ) PMID:16033648; (TS19, RNA in situ) PMID:16602821; 1 more
- Elavl2: (TS27, RNA in situ) PMID:16033648; (TS17, RNA in situ) PMID:20059953; 4 more
- Elavl3: (TS23, RNA in situ) PMID:16602821; (TS27, RNA in situ) PMID:16033648; 2 more
- Elavl4: (TS19, RNA in situ) PMID:16602821; (TS21, RNA in situ) PMID:16033648; 2 more
- Elf1: (TS27, RNA in situ) PMID:15618518; (TS22, RNA in situ) PMID:14681479
- Elf2: (TS23, RNA in situ) PMID:16602821; (TS27, RNA in situ) PMID:15618518; 1 more
- Elf3: (TS23, RNA in situ) PMID:16602821; (TS19, RNA in situ) PMID:16602821
- Elk1: (TS22, RNA in situ) PMID:14681479
- Elk3: (TS22, RNA in situ) PMID:14681479
- Elk4 (ETS transcription factor ELK4): (TS23, RNA in situ) PMID:16602821; (TS19, RNA in situ) PMID:16602821
- Elmo1: (TS19, RNA in situ) PMID:16602821; (TS23, RNA in situ) PMID:16602821
- Elmo2: (TS19, RNA in situ) PMID:16602821; (TS23, RNA in situ) PMID:16602821
- Elmo3: (TS23, RNA in situ) PMID:16602821; (TS19, RNA in situ) PMID:16602821
- Elmod3: (TS21, RNA in situ) PMID:16033648
- Elob: (TS19, RNA in situ) PMID:20059953
- Elovl2: (TS22, RNA in situ) PMID:14681479
- Elovl5: (TS22, RNA in situ) PMID:14681479
- Elovl6: (TS22, RNA in situ) PMID:14681479
- Emg1: (TS20, immunohistochemistry) PMID:25708872
- Eml1: (TS28, RNA in situ) PMID:15226823
- Eml4: (TS18, RNA in situ) PMID:17196341
- Eml6 (echinoderm microtubule associated protein like 6): (TS23, RNA in situ) PMID:21267068
- Emp1: (TS23, immunohistochemistry) PMID:10521561; (TS17, immunohistochemistry) PMID:10521561
- Emx1: (TS27, RNA in situ) PMID:15618518
- Emx2: (TS23, RNA in situ) PMID:16602821; (TS20, immunohistochemistry) PMID:9831645; 2 more
- En1: (TS17, RT-PCR) PMID:36745673; (TS22, immunohistochemistry) PMID:19940436; 23 more
- En2: (TS17, RNA in situ) PMID:10640701; (TS17, RNA in situ) PMID:15618518; 16 more
- Enah: (TS23, RNA in situ) PMID:16602821; (TS19, RNA in situ) PMID:16602821
- Enc1 (ectodermal-neural cortex 1): (TS22, RNA in situ) PMID:14681479; (TS19, RNA in situ) PMID:16602821; 1 more
- Endod1: (TS28, RNA in situ) PMID:15226823
- Eng: (TS20, RNA in situ) PMID:20206334
- Eno1: (TS19, RNA in situ) PMID:16602821; (TS22, RNA in situ) PMID:14681479; 1 more
- Eno2: (TS19, RNA in situ) PMID:16602821; (TS22, RNA in situ) PMID:14681479; 1 more
- Eno3: (TS22, RNA in situ) PMID:14681479
- Enox2: (TS27, RNA in situ) PMID:16033648; (TS21, RNA in situ) PMID:16033648
- Enpp1: (TS23, RNA in situ) PMID:16602821; (TS19, RNA in situ) PMID:16602821
- Enpp2: (TS22, RNA in situ) PMID:14681479; (TS19, RNA in situ) PMID:17366625; 2 more
- Enpp5: (TS23, RNA in situ) PMID:16602821; (TS19, RNA in situ) PMID:16602821
- Ensa: (TS23, RNA in situ) PMID:16602821; (TS19, RNA in situ) PMID:16602821
- Entpd1: (TS22, RNA in situ) PMID:14681479
- Entpd3: (TS22, RNA in situ) PMID:14681479
- Entpd4: (TS19, RNA in situ) PMID:16602821; (TS23, RNA in situ) PMID:16602821
- Entpd6: (TS22, RNA in situ) PMID:14681479
- Eomes: (TS22, RNA in situ) PMID:10407135; (TS22, RNA in situ) PMID:14681479; 1 more
- Epb41: (TS23, RNA in situ) PMID:16602821; (TS19, RNA in situ) PMID:16602821
- Epb41l2: (TS23, RNA in situ) PMID:16602821; (TS19, RNA in situ) PMID:16602821
- Epb41l3: (TS23, RNA in situ) PMID:16602821; (TS19, RNA in situ) PMID:16602821
- Epcam: (TS23, RNA in situ) PMID:16602821; (TS19, RNA in situ) PMID:16602821
- Epcip: (TS22, RNA in situ) PMID:14681479
- Epha1: (TS19, RNA in situ) PMID:16602821; (TS23, RNA in situ) PMID:16602821
- Epha2: (TS19, RNA in situ) PMID:16602821; (TS23, RNA in situ) PMID:16602821
- Epha3: (TS19, RNA in situ) PMID:16602821; (TS23, RNA in situ) PMID:16602821; 1 more
- Epha4: (TS22, RNA in situ) PMID:14681479; (TS19, RNA in situ) PMID:7609620; 9 more
- Epha5: (TS22, RNA in situ) PMID:9221918; (TS22, RNA in situ) PMID:14681479; 5 more
- Epha6: (TS23, RNA in situ) PMID:16602821; (TS23, RNA in situ) PMID:21267068
- Epha7 (Eph receptor A7): (TS17, RNA in situ) PMID:8541219; (TS23, RNA in situ) PMID:16602821; 6 more
- Epha8: (TS23, RNA in situ) PMID:16602821; (TS19, RNA in situ) PMID:16602821; 1 more
- Ephb1: (TS20, immunohistochemistry) PMID:10839360; (TS22, RNA in situ) PMID:14681479; 3 more
- Ephb2: (TS19, RNA in situ) PMID:16602821; (TS23, RNA in situ) PMID:16602821; 2 more
- Ephb3: (TS23, RNA in situ) PMID:16602821; (TS19, RNA in situ) PMID:16602821
- Ephb4: (TS20, immunohistochemistry) PMID:10839360
- Ephb6: (TS20, immunohistochemistry) PMID:10839360; (TS23, RNA in situ) PMID:16602821; 2 more
- Epor: (TS19, immunohistochemistry) PMID:11807041
- Eps15: (TS20, RNA in situ) PMID:7566980
- Eps8: (TS19, RNA in situ) PMID:16602821; (TS23, RNA in situ) PMID:16602821
- Eps8l3: (TS22, RNA in situ) PMID:14681479
- Epyc: (TS19, RNA in situ) PMID:16602821; (TS23, RNA in situ) PMID:16602821
- Erc2: (TS23, RNA in situ) PMID:16602821; (TS19, RNA in situ) PMID:16602821
- Ercc4: (TS23, RNA in situ) PMID:16602821; (TS19, RNA in situ) PMID:16602821
- Ercc5: (TS23, RNA in situ) PMID:16602821; (TS19, RNA in situ) PMID:16602821
- Ercc6l: (TS17, RNA in situ) PMID:15917148
- Erdr1x: (TS19, RNA in situ) PMID:16602821; (TS23, RNA in situ) PMID:16602821
- Erdr1y: (TS19, RNA in situ) PMID:16602821; (TS23, RNA in situ) PMID:16602821
- Erg: (TS22, RNA in situ) PMID:14681479
- Erh (ERH mRNA splicing and mitosis factor): (TS22, RNA in situ) PMID:14681479
- Ern2: (TS19, RNA in situ) PMID:16602821; (TS23, RNA in situ) PMID:16602821
- Esco2: (TS22, RNA in situ) PMID:14681479
- Esd: (TS22, RNA in situ) PMID:14681479
- Espl1: (TS22, RNA in situ) PMID:14681479
- Esr1: (TS27, RNA in situ) PMID:15618518; (TS21, RNA in situ) PMID:15618518; 1 more
- Esr2: (TS21, RNA in situ) PMID:15618518; (TS27, RNA in situ) PMID:15618518
- Esrra: (TS21, RNA in situ) PMID:15618518
- Esrrb: (TS22, RNA in situ) PMID:14681479; (TS21, RNA in situ) PMID:15618518
- Esrrg: (TS17, RNA in situ) PMID:15618518; (TS19, RNA in situ) PMID:11025225; 4 more
- Ess2: (TS23, RNA in situ) PMID:16602821; (TS19, RNA in situ) PMID:16602821
- Esx1: (TS27, RNA in situ) PMID:15618518; (TS21, RNA in situ) PMID:15618518
- Etf1: (TS19, RNA in situ) PMID:16602821; (TS23, RNA in situ) PMID:16602821
- Etfa (electron transferring flavoprotein, alpha polypeptide): (TS22, RNA in situ) PMID:14681479
- Etfdh (electron transferring flavoprotein, dehydrogenase): (TS22, RNA in situ) PMID:14681479
- Ets1: (TS27, RNA in situ) PMID:15618518; (TS21, RNA in situ) PMID:15618518; 1 more
- Etv1: (TS21, RNA in situ) PMID:15618518; (TS17, RNA in situ) PMID:15618518; 3 more
- Etv3: (TS19, RNA in situ) PMID:16602821; (TS23, RNA in situ) PMID:16602821; 1 more
- Etv4: (TS18, RNA in situ) PMID:15618518; (TS17, RNA in situ) PMID:15618518; 1 more
- Etv5: (TS21, RNA in situ) PMID:15618518; (TS17, RNA in situ) PMID:15618518; 6 more
- Etv6: (TS22, RNA in situ) PMID:14681479; (TS21, RNA in situ) PMID:15618518; 2 more
- Eva1c: (TS22, RNA in situ) PMID:14681479; (TS22, RNA in situ) PMID:12466854
- Evl: (TS19, RNA in situ) PMID:16602821; (TS23, RNA in situ) PMID:16602821
- Evx1: (TS19, RNA in situ) PMID:16602821; (TS19, RNA in situ) PMID:15509224; 5 more
- Evx2: (TS21, RNA in situ) PMID:15618518; (TS17, RNA in situ) PMID:15618518; 5 more
- Ewsr1: (TS21, RNA in situ) PMID:16033648; (TS27, RNA in situ) PMID:16033648
- Exoc6: (TS23, RNA in situ) PMID:21267068
- Exosc6: (TS19, RNA in situ) PMID:16602821; (TS23, RNA in situ) PMID:16602821
- Ext1: (TS22, RNA in situ) PMID:14681479
- Ext2: (TS23, RNA in situ) PMID:16602821; (TS19, RNA in situ) PMID:16602821
- Extl3: (TS22, RNA in situ) PMID:14681479
- Eya1: (TS19, RNA in situ) PMID:9006082; (TS20, RNA in situ) PMID:9006082
- Eya2: (TS20, RNA in situ) PMID:9006082; (TS19, RNA in situ) PMID:9006082
- Ezh2: (TS17, RNA in situ) PMID:20059953; (TS19, RNA in situ) PMID:20059953
- Ezr: (TS22, RNA in situ) PMID:14681479; (TS17, RNA in situ) PMID:15465499
- F2r: (TS23, RNA in situ) PMID:16602821; (TS28, RNA in situ) PMID:8291612; 3 more
- F2rl1: (TS19, RNA in situ) PMID:16602821; (TS23, RNA in situ) PMID:16602821
- F2rl2: (TS23, RNA in situ) PMID:16602821; (TS19, RNA in situ) PMID:16602821
- F2rl3: (TS19, RNA in situ) PMID:16602821; (TS23, RNA in situ) PMID:16602821
- Fabp3: (TS22, RNA in situ) PMID:14681479
- Fabp4: (TS19, RNA in situ) PMID:16602821; (TS23, RNA in situ) PMID:16602821
- Fabp5: (TS19, RNA in situ) PMID:16602821; (TS23, RNA in situ) PMID:16602821
- Fabp7: (TS19, RNA in situ) PMID:16602821; (TS17, RNA in situ) PMID:7956838; 3 more
- Fads1: (TS22, RNA in situ) PMID:14681479
- Fads2: (TS22, RNA in situ) PMID:14681479
- Fah (fumarylacetoacetate hydrolase): (TS22, RNA in situ) PMID:14681479
- Fam114a2: (TS22, RNA in situ) PMID:14681479
- Fam131a: (TS19, RNA in situ) PMID:16602821; (TS23, RNA in situ) PMID:16602821
- Fam171b: (TS19, RNA in situ) PMID:16602821; (TS23, RNA in situ) PMID:16602821
- Fam193b: (TS19, RNA in situ) PMID:16602821; (TS23, RNA in situ) PMID:16602821
- Fam222b: (TS19, RNA in situ) PMID:16602821; (TS23, RNA in situ) PMID:16602821
- Fam234b: (TS23, RNA in situ) PMID:16602821; (TS19, RNA in situ) PMID:16602821
- Farp1: (TS23, RNA in situ) PMID:16602821; (TS19, RNA in situ) PMID:16602821
- Farp2: (TS19, RNA in situ) PMID:16602821; (TS23, RNA in situ) PMID:16602821
- Fars2: (TS22, RNA in situ) PMID:14681479
- Farsa: (TS22, RNA in situ) PMID:14681479
- Farsb: (TS22, RNA in situ) PMID:14681479
- Fasn: (TS22, RNA in situ) PMID:14681479
- Fblim1: (TS27, RNA in situ) PMID:15618518; (TS21, RNA in situ) PMID:15618518
- Fbxl16: (TS20, RNA in situ) PMID:17603280; (TS19, RNA in situ) PMID:17603280
- Fbxl5 (F-box and leucine-rich repeat protein 5): (TS19, RNA in situ) PMID:16602821; (TS23, RNA in situ) PMID:16602821
- Fbxo21: (TS23, RNA in situ) PMID:21267068
- Fbxo38: (TS19, RNA in situ) PMID:16602821; (TS17, RNA in situ) PMID:14729953; 1 more
- Fbxw2: (TS19, RNA in situ) PMID:16602821; (TS23, RNA in situ) PMID:16602821
- Fcer1g: (TS23, RNA in situ) PMID:16602821
- Fdft1 (farnesyl diphosphate farnesyl transferase 1): (TS22, RNA in situ) PMID:14681479
- Fdps: (TS22, RNA in situ) PMID:14681479
- Fem1a: (TS23, RNA in situ) PMID:16602821; (TS19, RNA in situ) PMID:16602821
- Fem1b: (TS19, RNA in situ) PMID:16602821; (TS23, RNA in situ) PMID:16602821
- Fem1c: (TS19, RNA in situ) PMID:16602821; (TS23, RNA in situ) PMID:16602821
- Fer (FER tyrosine kinase): (TS23, RNA in situ) PMID:16602821; (TS19, RNA in situ) PMID:16602821
- Ferd3l: (TS19, RNA in situ) PMID:12217327; (TS21, RT-PCR) PMID:11472856
- Fes: (TS23, RNA in situ) PMID:16602821; (TS19, RNA in situ) PMID:16602821
- Fev: (TS22, RNA in situ) PMID:14681479; (TS22, RNA in situ) PMID:17151281; 5 more
- Fezf2: (TS23, RNA in situ) PMID:16602821; (TS19, RNA in situ) PMID:16602821
- Fgd5: (TS21, RNA in situ) PMID:15618518
- Fgf1: (TS19, RNA in situ) PMID:16602821; (TS27, RT-PCR) PMID:8883961; 7 more
- Fgf10: (TS22, RNA in situ) PMID:14681479
- Fgf11: (TS22, RNA in situ) PMID:14681479; (TS19, RNA in situ) PMID:16602821; 1 more
- Fgf12: (TS22, RNA in situ) PMID:14681479
- Fgf13: (TS22, RNA in situ) PMID:14681479
- Fgf14: (TS20, RNA in situ) PMID:10640713; (TS22, RNA in situ) PMID:14681479
- Fgf15: (TS19, RNA in situ) PMID:12915315; (TS21, RNA in situ) PMID:12915315; 6 more
- Fgf17: (TS22, RNA in situ) PMID:16123981
- Fgf18: (TS22, RNA in situ) PMID:16123981; (TS22, RNA in situ) PMID:14681479; 1 more
- Fgf2: (TS20, RT-PCR) PMID:8883961; (TS24, RT-PCR) PMID:8883961; 3 more
- Fgf3: (TS24, RT-PCR) PMID:8883961; (TS20, RT-PCR) PMID:8883961; 4 more
- Fgf5: (TS22, RNA in situ) PMID:14681479; (TS28, RT-PCR) PMID:8883961; 4 more
- Fgf6: (TS28, RT-PCR) PMID:8883961; (TS20, RT-PCR) PMID:8883961; 2 more
- Fgf7: (TS22, RT-PCR) PMID:8883961; (TS24, RT-PCR) PMID:8883961; 3 more
- Fgf8: (TS22, RT-PCR) PMID:8883961; (TS17, RT-PCR) PMID:36745673; 19 more
- Fgf9: (TS27, RT-PCR) PMID:8883961; (TS22, RNA in situ) PMID:14681479; 4 more
- Fgfr1: (TS19, RNA in situ) PMID:16602821; (TS20, RT-PCR) PMID:8883961; 7 more
- Fgfr2: (TS22, RT-PCR) PMID:8883961; (TS20, RT-PCR) PMID:8883961; 9 more
- Fgfr3: (TS27, RT-PCR) PMID:8883961; (TS23, immunohistochemistry) PMID:12644244; 8 more
- Fgfr4: (TS27, RT-PCR) PMID:8883961; (TS23, RNA in situ) PMID:16602821; 7 more
- Fgfrl1: (TS19, RNA in situ) PMID:16602821; (TS17, RNA in situ) PMID:19383940; 1 more
- Fh1: (TS22, RNA in situ) PMID:14681479
- Fhl1: (TS22, RNA in situ) PMID:14681479
- Fibcd1: (TS28, RT-PCR) PMID:35916241
- Fjx1: (TS20, RNA in situ) PMID:16145673; (TS19, RNA in situ) PMID:16145673
- Fkbp2: (TS19, RNA in situ) PMID:16602821; (TS23, RNA in situ) PMID:16602821
- Fkbp3: (TS22, RNA in situ) PMID:14681479

Structure: hindbrain
Identifier: EMAPA:16916
Parent terms: part of brain
Child terms with annotated genes: 4th ventricle (222); metencephalon (6136); myelencephalon (225); medulla oblongata (2893); hindbrain meninges (158); 4th ventricle choroid plexus (333); rhombomere (214); hindbrain roof plate (37); hindbrain roof (21); hindbrain lateral wall (6097); hindbrain floor plate (59); hindbrain vascular element (4); pontomedullary hindbrain (1)
